Organism: Homo sapiens
Source: miEAA, NPInter precursor

microRNAs (2):
- hsa-mir-107
- hsa-mir-6838

microRNA set: RTCA
